Organism: Homo sapiens
Source: Enrichr library Human Gene Atlas
Set type: genes expressed above or below average in a tissue or tissue sample
Resource: http://biogps.org/downloads/

Genes (672):
AAK1, AANAT, ABCC8, ABCE1, ABCF2, ABHD10, ABHD14A, ABHD6, ACAP3, ACHE, ACLY, ACVR1, ACYP1, ADCY2, ADGRL1, ADRB1, AGL, AHCYL2, AHDC1, AHI1, AIPL1, AKAP9, ALPG, AMOTL2, AMPD2,
ANKMY2, ANKRD13C-DT, ANO2, APLP2, APPBP2, AQP3, ARB2A, ARHGAP18, ARHGAP5, ARHGEF11, ARIH1, ARL3, ARL4D, ARMCX1, ARMCX3, ASAP2, ASB13, ASIC2, ASMT, ASTN2, ATP1B2, ATP6V0A1, ATP6V0E2, ATP6V1A, ATP6V1C1,
ATP6V1H, ATP8B1, ATPAF1, B3GALNT1, B4GALT6, BAG1, BBX, BCAR1, BCAS2, BCL2L13, BCO1, BEX1, BMI1, BMPR2, BRD3OS, BTBD8, BTD, C1QL3, C2CD2L, C2CD5, CA10, CACNA1G, CACNB2, CADM1, CALCA,
CAMSAP1, CAMTA2, CASD1, CCPG1, CDC14B, CDC42BPA, CDH10, CDHR1, CDIP1, CDO1, CDRT4, CELF6, CEP164, CHD9, CHMP5, CHN2, CHRNA3, CHST1, CHTOP, CLCN3, CLCN4, CLIP4, CLMB, CLSTN2, CNGA3,
CNGB1, CNGB3, CNTN1, CNTNAP2, COG5, COG6, COL16A1, COL4A3, COL6A1, COL7A1, COL9A1, COPS9, COQ10A, COX17, CPD, CPLX4, CRABP2, CRB1, CREBL2, CRELD1, CREM, CRTC1, CRX, CRY2, CSNK1E,
CSRNP3, CTBP2, CX3CL1, CXADR, DAB2IP, DACH1, DCTN4, DDB1, DDC, DDX17, DENND4A, DENND5B, DERL1, DISP2, DLG4, DNAJB2, DNAJB4, DNAJB5, DOP1A, DPYSL4, DRD4, DSCR8, DST, DSTYK, DUSP26,
DUSP4, DUSP8, DYNC1I1, DYNC2LI1, DZIP3, E2F3, ECEL1, ECHDC2, EFR3A, EIF4E, ELMOD1, ELOVL4, EMC1, ENO2, ENOSF1, ENOX2, ENSA, EOGT, EPB41L3, EPHA5, ERBB4, ERO1A, ESM1, ESRRG, ETV3,
EVC, EYA1, F8, FAAH, FAM149A, FAM163A, FAM169A, FAM20B, FAM222A, FAM234B, FAM3A, FAM89A, FBLL1, FBXO28, FBXO3, FBXO9, FGD4, FHOD3, FLJ23183, FLJ42627, FMN2, FNDC3A, FRMPD1, FUNDC1, FZD3,
FZD7, GABARAPL1, GABARAPL2, GABRB3, GABRG2, GALNT11, GBA2, GCH1, GDF10, GDPD5, GET1, GIPC1, GLCE, GLDC, GNB3, GNB5, GNGT1, GNGT2, GOLGB1, GPC6, GPR61, GPRASP3, GRB10, GRIK2, GRIK5,
GRIPAP1, GRM6, GRP, GSG1, GTF2E1, GTF2H2B, GTF2IRD1, H2AC6, H2BC21, HACE1, HCN3, HDAC8, HDDC2, HERC3, HERC6, HIP1, HKDC1, HMCES, HNRNPH2, HOOK1, HR, HSBP1, HSDL2, HSPA13, HTR1E,
HTR2C, IDI2-AS1, IFI44, IFT38, IFT43, IFT46, IGHA1, IGSF21, IL15, IMPG2, INSM1, INTU, ISL2, ISOC1, ITFG1, ITGA8, KATNIP, KCNB1, KCNH6, KCNIP2, KCNIP4, KCNMA1, KCTD6, KCTD7, KIAA0485,
KIF1A, KIF1B, KLHDC8A, KLHL18, KLHL22, KLHL27, KLHL7, KLHL9, KRIT1, KRT86, LAPTM4B, LARP4, LETM2, LHX3, LHX4, LMBR1L, LMOD1, LOC129285, LOC130940, LOC144097, LOC283874, LOC390595, LOC440829, LONRF1, LRBA,
LRP2BP, LRPAP1, LRRC38, LRRC4, LRRC49, LRRN2, LRRTM2, LRTM1, LSAMP, LYRM4, LZTS3, MADD, MAMLD1, MAP2, MAP3K13, MAP4, MAP7, MAPRE3, MARK1, MAT2A, MATCAP2, MATN2, MBTPS1, MCF2, MDGA2,
MECP2, MED19, MEGF10, MEIS3P1, MFSD11, MGC12488, MGC2889, MIA3, MIB1, MINDY2, MMD, MMUT, MPDZ, MPI, MPP2, MREG, MRGPRE, MRPS23, MRPS30, MSANTD4, MTMR9, MTUS1, MTUS2, MXRA7, MYO6,
MYO7A, MYOC, MYT1, N4BP3, NAB2, NAP1L2, NAPA, NBR1, NCALD, NDRG3, NDUFA6, NECAP1, NEDD4L, NEFH, NEUROD4, NEUROG1, NF2, NHLRC2, NLK, NME1, NOL3, NOL4, NOS1AP, NPEPL1, NPEPPS,
NPR2, NR1D2, NRN1L, NRXN1, NSFL1C, NTF3, NTM, NTNG2, NTRK1, ODR4, OGA, OGDHL, OGG1, OR51D1, OS9, OTX2, P4HTM, PAFAH1B1, PAK6, PAM, PARM1, PATJ, PCBD2, PCBP3, PCBP4,
PCGF1, PCGF2, PCLO, PCSK1, PCSK2, PDCD6, PDCD7, PDE1C, PDE2A, PDE4A, PDE4D, PDE6D, PDE6H, PDLIM7, PELI2, PFKM, PGM2L1, PHAX, PHLPP1, PHTF1, PI4KB, PIAS1, PIGF, PIP4K2C, PIP5K1C,
PITPNM2, PLA2G4C, PLAAT1, PLCB4, PLCE1, PLCH2, PLCL1, PLEKHA3, PLEKHN1, PLPPR4, PLPPR5, PLXDC1, PMS2P2, PNPLA3, PODXL2, POLR1HASP, PPFIA3, PPFIA4, PPIP5K1, PPM1E, PPP1R1C, PPP1R3E, PPP1R9A, PPP2R1B, PRDM4,
PREPL, PRKAR2B, PROS1, PRPH2, PRR16, PTBP2, PTN, PTP4A1, PTPN13, PTPRA, PTPRN, PTPRR, PYROXD1, R3HDM2, RAB11FIP3, RAB12, RAB26, RAB3GAP1, RAB3GAP2, RABGEF1, RABL3, RALGAPA1, RALGAPB, RANBP2, RAX2,
RBM12, RBM8A, RBP3, RCN2, RCVRN, RD3, RDH12, RETREG1, RGS11, RGS12, RGS6, RGS9, RHOT1, RIMBP2, RNF150, RNF170, RNFT2, ROBO2, ROGDI, ROM1, RP3-355C18.2, RRM2B, RTBDN, RUFY3, RXRG,
RYR3, SALL1, SCAMP1, SCAPER, SCARB2, SCG3, SCG5, SDSL, SEC14L5, SELENOK, SEMA6A, SEMA6D, SERGEF, SERPINF1, SETD6, SEZ6L2, SFXN3, SGMS1, SH2D2A, SHROOM2, SIK1, SIK2, SIL1, SLC13A4, SLC16A1,
SLC16A4, SLC16A6, SLC17A7, SLC25A25, SLC2A11, SLC30A9, SLC35A5, SLC35G2, SLC35H1, SLC44A3, SLC45A4, SLC46A3, SLC4A2, SLC5A3, SLC5A7, SLC6A4, SLC6A8, SLC8A1, SLITRK6, SMARCA4, SNU13, SNX19, SNX21, SORBS2, SPAG16,
SPATS2, SPDEF, SPOCD1, SPOCK1, SPON1, SRRM4, SSTR2, ST13, ST18, ST3GAL5, ST6GALNAC5, ST8SIA1, STRIP2, STX12, STX3, SUPT6H, SUPT7L, SUSD4, SVOP, SYNJ1, SYP, SYT4, TAF9B, TAFA3, TAFA4,
TAX1BP1, TCAF1, TCEAL5, TEPSIN, TERF2IP, TFCP2, THBS4, TIGAR, TIGD3, TM2D1, TMCO1, TMEM120B, TMEM231, TMEM25, TMEM35A, TMEM38B, TMEM59, TMEM68, TMEM94, TMX2, TMX4, TNFAIP1, TNN, TNRC6A, TOB2,
TOM1L2, TP53BP1, TPD52L1, TPH1, TPM1, TPST1, TRAM1L1, TRIM62, TRMT1L, TRPM3, TSC2, TSPAN3, TSPAN31, TSPYL5, TTC19, TTC3, TTLL1, TUBA4A, TUBGCP4, TULP1, TULP4, TVP23B, UBE2E3, UCN, UFL1,
UFSP2, UGT3A1, UNC13B, UQCRB, URB1, USP22, USP46, USP9Y, VAMP2, VASH1, VEZF1, VPS45, VWA5A, WBP4, WDTC1, WFIKKN2, WHRN, WLS, WNT16, WSCD1, ZBED8L, ZBTB4, ZBTB43, ZC3H7B, ZDHHC21,
ZFAT, ZFHX2, ZFR2, ZFYVE27, ZMYM2, ZNF133, ZNF177, ZNF204P, ZNF226, ZNF248, ZNF271P, ZNF326, ZNF423, ZNF462, ZNF540, ZNF573, ZNF585A, ZNF638, ZNF83, ZNF875, ZNF91, ZSCAN18

Gene set: pineal night
